GO0033144 negative regulation of intracellular steroid hormone receptor signaling pathway
Mus musculus, miEAA, miRWalk GO mature

microRNAs (6):
mmu-miR-124-3p, mmu-miR-133a-3p, mmu-miR-133a-5p, mmu-miR-149-5p, mmu-miR-155-5p, mmu-miR-196a-5p
